GO term: lipoate synthase activity
Species: Nakaseomyces glabratus CBS 138
Database: Gene Ontology annotations
Description: Catalysis of the reaction: [[Fe-S] cluster scaffold protein carrying a second [4Fe-4S]2+ cluster] + N(6)-octanoyl-L-lysyl-[protein] + 2 oxidized [2Fe-2S]-[ferredoxin] + 2 S-adenosyl-L-methionine + 4 H+ = [[Fe-S] cluster scaffold protein] + N(6)-[(R)-dihydrolipoyl]-L-lysyl-[protein] + 4 Fe3+ + 2 hydrogen sulfide + 2 5'-deoxyadenosine + 2 L-methionine + 2 reduced [2Fe-2S]-[ferredoxin].
Identifier: GO:0016992
Synonyms: lipoic acid synthase
Parent terms: is a sulfurtransferase activity
Aspect: molecular function
Evidence codes: IEA electronic annotation

Genes annotated directly (1):
- CAGL0I10923g: enables, IEA
